Organism: Drosophila melanogaster
Source: Gene Ontology annotations
Aspect: biological process
Evidence codes: IEA electronic annotation; IMP mutant phenotype

Genes annotated directly (2):
- ninaE (neither inactivation nor afterpotential E): involved in, IMP PMID:19303299
- Sh (Shaker): involved in, IMP PMID:16168982

Genes annotated directly: involved in, IEA (5):
Rh2 Rh3 Rh4 Rh5 Rh6

Further genes annotated to more specific terms (19):
- ogre (optic ganglion reduced)
- rdgB (retinal degeneration B)
- ninaD (neither inactivation nor afterpotential D)
- Galphaq (G protein alpha subunit q)
- trp (transient receptor potential)
- stops (slow termination of phototransduction)
- norpA (no receptor potential A)
- Inx3 (Innexin 3)
- Gbeta76C (G protein beta subunit 76C)
- Cam (Calmodulin)
- Gycalpha99B (Guanylyl cyclase alpha-subunit at 99B)
- ninaB (neither inactivation nor afterpotential B)
- Cds (CDP-diacylglycerol synthase)
- Gprk1 (G protein-coupled receptor kinase 1)
- ninaC (neither inactivation nor afterpotential C)
- Rh7 (Rhodopsin 7)
- rdgA (retinal degeneration A)
- trpl (transient receptor potential-like)
- PIP5K59B (Phosphatidylinositol 4-phosphate 5-kinase 59B)

GO term: detection of visible light
The series of events in which a visible light stimulus is received by a cell and converted into a molecular signal. A visible light stimulus is electromagnetic radiation that can be perceived visually by an organism; for organisms lacking a visual system, this can be defined as light with a wavelength within the range 380 to 780 nm.
Identifier: GO:0009584
Parent terms: is a detection of light stimulus
Child terms with annotated genes: phototransduction, visible light (20)
